# negative regulation of retrograde trans-synaptic signaling by neuropeptide

Organism: Mus musculus
Source: Gene Ontology annotations
Aspect: biological process
Evidence codes: IMP mutant phenotype

Any process that stops, prevents or reduces the frequency, rate or extent of retrograde trans-synaptic signaling by neuropeptide.

Genes annotated directly (1):
- Syt4 (synaptotagmin IV): involved in, IMP (occurs in excitatory synapse; occurs in hippocampal neuron) PMID:19448629

Identifier: GO:1905433
Synonyms: down regulation of retrograde trans-synaptic signaling by neuropeptide; down-regulation of retrograde trans-synaptic signaling by neuropeptide; downregulation of retrograde trans-synaptic signaling by neuropeptide
Parent terms: is a negative regulation of cell communication; is a negative regulation of signaling; is a regulation of retrograde trans-synaptic signaling by neuropeptide
Regulates: negatively regulates retrograde trans-synaptic signaling by neuropeptide
